Organism: Homo sapiens
Source: Harmonizome dataset ENCODE Transcription Factor Targets (part 4 of 4)
Set type: transcription factor
Association: target gene-transcription factor associations by binding of transcription factor near transcription start site of gene
Measurement: transcription factor DNA-binding by ChIP-seq

Genes, continued:
RHOT1, RHOT2, RHPN1, RHPN1-AS1, RHPN2, RIBC1, RIBC2, RIC1, RIC8A, RIC8B, RICTOR, RIDA, RIF1, RIIAD1, RILP, RILPL1, RILPL2, RIMBP3, RIMKLB, RIMOC1, RIMS3, RIN1, RIN2, RING1, RINL,
RINT1, RIOK1, RIOK2, RIOK3, RIOX1, RIOX2, RIPK2, RIPK3, RIPOR1, RIPOR2, RIPOR3, RIPPLY1, RIPPLY3, RIT1, RITA1, RLBP1, RLF, RLIG1, RLIM, RMC1, RMDN1, RMDN3, RMI1, RMI2, RMND1,
RMND5B, RMP64, RMRP, RNASE13, RNASE2, RNASE4, RNASE6, RNASEH1, RNASEH2A, RNASEH2B, RNASEH2C, RNASEK, RNASEK-C17orf49, RNASEL, RNASET2, RND1, RND2, RND3, RNF10, RNF103, RNF11, RNF111, RNF113A, RNF114, RNF115,
RNF121, RNF123, RNF126, RNF13, RNF130, RNF135, RNF138, RNF138P1, RNF139, RNF14, RNF141, RNF144A, RNF145, RNF146, RNF149, RNF151, RNF157, RNF166, RNF167, RNF168, RNF169, RNF170, RNF180, RNF181, RNF183,
RNF185, RNF186, RNF187, RNF19A, RNF19B, RNF2, RNF20, RNF207, RNF213, RNF214, RNF216, RNF216P1, RNF217-AS1, RNF220, RNF24, RNF25, RNF26, RNF31, RNF32, RNF32-DT, RNF34, RNF38, RNF39, RNF4, RNF40,
RNF41, RNF43, RNF44, RNF6, RNF7, RNF8, RNFT1, RNFT2, RNGTT, RNH1, RNLS, RNMT, RNPC3, RNPEP, RNPEPL1, RNPS1, RNU11, RNU12, RNU4ATAC, RNU6ATAC, RO60, ROBO2, ROCK1P1, ROCK2, ROGDI,
ROM1, ROMO1, ROPN1L, ROR2, RP2, RP9, RP9P, RPA1, RPA2, RPAIN, RPAP1, RPAP2, RPAP3, RPE, RPF1, RPF2, RPGR, RPGRIP1L, RPH3A, RPH3AL, RPIA, RPL10, RPL10A, RPL11, RPL12,
RPL13, RPL13A, RPL13AP5, RPL14, RPL15, RPL17, RPL17-C18orf32, RPL18, RPL18A, RPL19, RPL21, RPL21P28, RPL22, RPL22L1, RPL23, RPL23A, RPL23AP53, RPL23AP7, RPL24, RPL26, RPL26L1, RPL27, RPL27A, RPL28, RPL29,
RPL3, RPL30, RPL31, RPL32, RPL32P3, RPL34, RPL35, RPL35A, RPL36, RPL36A, RPL36A-HNRNPH2, RPL36AL, RPL37, RPL37A, RPL38, RPL39, RPL39L, RPL4, RPL41, RPL5, RPL6, RPL7, RPL7A, RPL7L1, RPL8,
RPL9, RPLP0, RPLP1, RPLP2, RPN1, RPN2, RPP14, RPP25, RPP25L, RPP30, RPP38, RPP38-DT, RPP40, RPPH1, RPRD1A, RPRD1B, RPRD2, RPRML, RPS10, RPS10-NUDT3, RPS11, RPS12, RPS13, RPS14, RPS15,
RPS15A, RPS16, RPS17, RPS18, RPS19, RPS19BP1, RPS2, RPS20, RPS21, RPS23, RPS24, RPS25, RPS26, RPS27, RPS27A, RPS27L, RPS28, RPS29, RPS3, RPS3A, RPS4X, RPS4Y1, RPS5, RPS6, RPS6KA1,
RPS6KA3, RPS6KA4, RPS6KA5, RPS6KB1, RPS6KB2, RPS6KC1, RPS7, RPS8, RPS9, RPSA, RPTOR, RPUSD1, RPUSD2, RPUSD3, RPUSD4, RRAD, RRAGA, RRAGB, RRAGC, RRAS, RRAS2, RRBP1, RREB1, RRM1, RRM2,
RRM2B, RRN3, RRN3P1, RRN3P3, RRP1, RRP12, RRP15, RRP1B, RRP36, RRP7A, RRP7BP, RRP8, RRP9, RRS1, RSAD1, RSAD2, RSBN1, RSBN1L, RSF1, RSL1D1, RSL24D1, RSPH1, RSPH3, RSPH6A, RSPRY1,
RSRC1, RSRC2, RSRP1, RSU1, RTBDN, RTCA, RTEL1, RTEL1-TNFRSF6B, RTF1, RTF2, RTKN, RTL10, RTL8A, RTL8C, RTN2, RTN3, RTN4, RTN4IP1, RTN4R, RTN4RL1, RTN4RL2, RTRAF, RTTN, RUBCN, RUBCNL,
RUFY1, RUFY2, RUNDC1, RUNDC3A, RUNX1, RUNX3, RUSC1-AS1, RUSC2, RUSF1, RUVBL1, RUVBL2, RWDD1, RWDD2A, RWDD2B, RWDD3, RXFP4, RXRA, RXRB, RXYLT1, RYBP, RYK, RYR1, RYR3, S100A1, S100A10,
S100A11, S100A13, S100A2, S100A4, S100A6, S100PBP, S100Z, S1PR1, S1PR2, S1PR3, S1PR4, SAA1, SAA2, SAAL1, SAC3D1, SACK1A, SACK1D, SACK1E, SACK1G, SACK1H, SACM1L, SAE1, SAFB, SAFB2, SAGE1,
SAMD1, SAMD10, SAMD11, SAMD12, SAMD12-AS1, SAMD13, SAMD15, SAMD4A, SAMD4B, SAMD8, SAMD9L, SAMHD1, SAMM50, SAMSN1, SAMTOR, SANBR, SAP130, SAP18, SAP30, SAP30BP, SAP30L, SAPCD1, SAPCD2, SAR1A, SAR1B,
SARAF, SARNP, SARS1, SARS2, SART1, SART3, SASH3, SASS6, SAT1, SAT2, SATB2, SAV1, SAXO2, SAXO6, SAYSD1, SBDS, SBDSP1, SBF2, SBK1, SBK2, SBK3, SBNO2, SCAF1, SCAF11, SCAF4,
SCAF8, SCAI, SCAMP1, SCAMP2, SCAMP3, SCAMP4, SCAMP5, SCAND1, SCAND2P, SCAP, SCARA5, SCARB1, SCARB2, SCARNA13, SCARNA16, SCARNA2, SCCPDH, SCD, SCD5, SCFD1, SCFD2, SCG3, SCGB3A1, SCIMP, SCLT1,
SCLY, SCMH1, SCN1B, SCN3B, SCN5A, SCN8A, SCN9A, SCNM1, SCO1, SCO2, SCPEP1, SCRIB, SCRN2, SCRN3, SCRT1, SCRT2, SCT, SCYL1, SCYL2, SCYL3, SDAD1, SDC1, SDC3, SDC4, SDCBP,
SDCCAG8, SDE2, SDF2, SDF2L1, SDF4, SDHA, SDHAF1, SDHAF2, SDHAF3, SDHAP1, SDHB, SDHC, SDHD, SDR39U1, SDR42E1, SDS, SEC11A, SEC11C, SEC13, SEC14L1, SEC14L2, SEC14L5, SEC16A, SEC16B, SEC22B,
SEC22C, SEC23A, SEC23B, SEC23IP, SEC24A, SEC24B, SEC24B-AS1, SEC24C, SEC24D, SEC31A, SEC61A1, SEC61A2, SEC61B, SEC61G, SEC62, SEC63, SECISBP2, SECISBP2L, SECTM1, SEH1L, SEL1L, SELENBP1, SELENOF, SELENOH, SELENOI,
SELENOK, SELENOO, SELENOT, SELENOW, SELPLG, SEM1, SEMA3A, SEMA3B, SEMA3C, SEMA4B, SEMA4C, SEMA4D, SEMA6C, SEMA7A, SENP1, SENP2, SENP3, SENP3-EIF4A1, SENP5, SENP6, SENP7, SEPHS1, SEPHS2, SEPSECS, SEPT5-GP1BB,
SEPTIN1, SEPTIN10, SEPTIN11, SEPTIN2, SEPTIN5, SEPTIN6, SEPTIN7, SEPTIN7P2, SEPTIN8, SEPTIN9, SERBP1, SERF2, SERF2-C15ORF63, SERGEF, SERHL, SERHL2, SERINC1, SERINC3, SERINC4, SERINC5, SERP1, SERPINA9, SERPINB1, SERPINB6, SERPINB8,
SERPINB9, SERPINE1, SERPINE2, SERPINH1, SERPINI1, SERTAD1, SERTAD2, SERTAD3, SESN1, SESN2, SESN3, SETD1A, SETD1B, SETD2, SETD3, SETD4, SETD5, SETD6, SETD7, SETD9, SETDB1, SETDB2, SETMAR, SETX, SEZ6,
SEZ6L2, SF1, SF3A1, SF3A2, SF3A3, SF3B1, SF3B2, SF3B3, SF3B4, SF3B5, SF3B6, SFI1, SFMBT1, SFN, SFPQ, SFR1, SFSWAP, SFT2D1, SFT2D2, SFT2D3, SFXN1, SFXN2, SFXN3, SFXN4, SFXN5,
SGCD, SGCE, SGF29, SGIP1, SGMS1, SGO1, SGO2, SGPL1, SGPP1, SGSH, SGSM2, SGSM3, SGTA, SGTB, SH2B1, SH2B2, SH2B3, SH2D1B, SH2D2A, SH2D3A, SH2D3C, SH2D4B, SH2D5, SH2D7, SH3BGR,
SH3BGRL, SH3BGRL2, SH3BGRL3, SH3BP1, SH3BP5, SH3BP5L, SH3GL1, SH3GLB1, SH3GLB2, SH3PXD2A, SH3PXD2B, SH3TC1, SH3YL1, SHANK1, SHARPIN, SHB, SHBG, SHC1, SHC4, SHCBP1, SHF, SHFL, SHISA4, SHISAL2B, SHKBP1,
SHLD1, SHLD2, SHMT1, SHMT2, SHOC2, SHPK, SHPRH, SHQ1, SHROOM1, SHTN1, SIAE, SIAH1, SIAH2, SIDT2, SIGLEC10, SIGLEC5, SIK1, SIK2, SIK3, SIKE1, SIL1, SIMC1, SIN3A, SIN3B, SINHCAF,
SIPA1, SIPA1L3, SIRAL1, SIRAL2, SIRPA, SIRT1, SIRT2, SIRT3, SIRT4, SIRT5, SIRT6, SIRT7, SIT1, SIVA1, SIX1, SIX5, SKA1, SKA2, SKA3, SKAP2, SKI, SKIC2, SKIC3, SKIDA1, SKIL,
SKOR1, SKP1, SKP2, SLA2, SLAIN1, SLAIN2, SLAMF1, SLAMF6, SLAMF8, SLAMF9, SLBP, SLC10A3, SLC10A4, SLC11A1, SLC11A2, SLC12A2, SLC12A4, SLC12A6, SLC12A9, SLC13A1, SLC13A3, SLC14A1, SLC15A3, SLC15A4, SLC16A1,
SLC16A10, SLC16A13, SLC16A3, SLC16A5, SLC16A6, SLC16A9, SLC17A4, SLC17A5, SLC17A9, SLC18A2, SLC18B1, SLC19A1, SLC19A2, SLC1A3, SLC1A4, SLC1A5, SLC20A1, SLC20A2, SLC22A15, SLC22A23, SLC22A3, SLC22A31, SLC22A4, SLC22A8, SLC24A4,
SLC25A1, SLC25A10, SLC25A11, SLC25A12, SLC25A13, SLC25A14, SLC25A15, SLC25A16, SLC25A17, SLC25A19, SLC25A20, SLC25A21, SLC25A22, SLC25A23, SLC25A24, SLC25A25, SLC25A27, SLC25A28, SLC25A29, SLC25A3, SLC25A32, SLC25A33, SLC25A34, SLC25A35, SLC25A36,
SLC25A37, SLC25A38, SLC25A39, SLC25A4, SLC25A40, SLC25A42, SLC25A43, SLC25A44, SLC25A45, SLC25A46, SLC25A5, SLC25A5-AS1, SLC25A51, SLC25A53, SLC25A6, SLC26A1, SLC26A11, SLC26A2, SLC26A6, SLC27A1, SLC27A4, SLC27A5, SLC28A2, SLC29A1, SLC29A2,
SLC29A3, SLC2A1, SLC2A13, SLC2A3, SLC2A4, SLC2A4RG, SLC2A5, SLC2A6, SLC2A8, SLC30A1, SLC30A10, SLC30A3, SLC30A4, SLC30A5, SLC30A6, SLC30A7, SLC30A9, SLC31A1, SLC31A2, SLC33A1, SLC33A2, SLC34A3, SLC35A1, SLC35A2, SLC35A3,
SLC35A4, SLC35A5, SLC35B1, SLC35B2, SLC35B3, SLC35B4, SLC35C1, SLC35D1, SLC35D3, SLC35D4, SLC35E1, SLC35E2A, SLC35E2B, SLC35E3, SLC35E4, SLC35F2, SLC35F5, SLC35F6, SLC35G1, SLC35G3, SLC35H1, SLC36A1, SLC36A4, SLC37A2, SLC37A3,
SLC37A4, SLC38A1, SLC38A10, SLC38A12, SLC38A2, SLC38A5, SLC38A6, SLC38A7, SLC38A8, SLC38A9, SLC39A1, SLC39A10, SLC39A11, SLC39A13, SLC39A14, SLC39A3, SLC39A4, SLC39A6, SLC39A7, SLC39A8, SLC39A9, SLC3A2, SLC40A1, SLC41A1, SLC43A1,
SLC43A2, SLC43A3, SLC44A1, SLC44A2, SLC44A4, SLC45A3, SLC45A4, SLC46A1, SLC46A3, SLC48A1, SLC49A4, SLC4A1, SLC4A1AP, SLC4A2, SLC50A1, SLC51B, SLC52A2, SLC52A3, SLC5A11, SLC5A3, SLC5A5, SLC5A6, SLC60A1, SLC60A2, SLC61A1,
SLC66A1, SLC66A2, SLC66A3, SLC67A1, SLC68A1, SLC6A19, SLC6A5, SLC6A6, SLC6A7, SLC6A9, SLC71A1, SLC71A2, SLC71A3P, SLC75A1, SLC7A1, SLC7A11, SLC7A2, SLC7A5, SLC7A5P1, SLC7A5P2, SLC7A6, SLC7A6OS, SLC7A7, SLC8A2, SLC8B1,
SLC9A1, SLC9A3-OT1, SLC9A5, SLC9A7, SLC9A8, SLC9A9, SLC9B1, SLC9B2, SLC9D1, SLCO2A1, SLCO4A1, SLCO5A1, SLF1, SLF2, SLFN12, SLFN13, SLFN14, SLFN5, SLIRP, SLIRP-OT1, SLK, SLMAP, SLMO2-ATP5E, SLTM, SLU7,
SLX1B, SLX4, SLX4IP, SLX9, SMAD2, SMAD3, SMAD4, SMAD5, SMAD5-AS1, SMAD6, SMAGP, SMAP1, SMAP2, SMARCA2, SMARCA4, SMARCA5, SMARCAD1, SMARCAL1, SMARCC1, SMARCC2, SMARCD1, SMARCD2, SMARCD3, SMARCE1, SMC1A,
SMC1B, SMC2, SMC3, SMC4, SMC5, SMC6, SMCHD1, SMCO4, SMCR8, SMDT1, SMG1, SMG5, SMG6, SMG7, SMG7-AS1, SMG8, SMG9, SMIM10, SMIM11, SMIM12, SMIM13, SMIM14, SMIM15, SMIM19, SMIM20,
SMIM26, SMIM29, SMIM3, SMIM5, SMIM7, SMIM8, SMNDC1, SMOX, SMPD1, SMPD2, SMPD3, SMPD4, SMPDL3A, SMPDL3B, SMS, SMTN, SMU1, SMUG1, SMURF1, SMURF2, SMYD2, SMYD3, SMYD4, SMYD5, SNAI1,
SNAI3, SNAP23, SNAP25, SNAP29, SNAP47, SNAPC1, SNAPC2, SNAPC3, SNAPC4, SNAPC5, SNAPIN, SNAR-G1, SNCG, SND1, SNF8, SNHG1, SNHG10, SNHG11, SNHG12, SNHG15, SNHG20, SNHG29, SNHG3, SNHG32, SNHG4,
SNHG5, SNHG6, SNHG7, SNHG8, SNHG9, SNIP1, SNN, SNORA10, SNORA13, SNORA14B, SNORA16A, SNORA17A, SNORA17B, SNORA20, SNORA21, SNORA24, SNORA26, SNORA31, SNORA36B, SNORA3A, SNORA44, SNORA48, SNORA50C, SNORA52, SNORA57,
SNORA6, SNORA61, SNORA64, SNORA65, SNORA67, SNORA70, SNORA71D, SNORA71E, SNORA78, SNORA7A, SNORA80B, SNORA84, SNORA9, SNORD10, SNORD101, SNORD104, SNORD105, SNORD110, SNORD12, SNORD12B, SNORD12C, SNORD15A, SNORD15B, SNORD16, SNORD17,
SNORD18A, SNORD1C, SNORD2, SNORD22, SNORD24, SNORD25, SNORD26, SNORD27, SNORD28, SNORD29, SNORD30, SNORD31, SNORD32A, SNORD33, SNORD34, SNORD35A, SNORD35B, SNORD36B, SNORD36C, SNORD37, SNORD38A, SNORD38B, SNORD42B, SNORD43, SNORD44,
SNORD45A, SNORD45C, SNORD46, SNORD47, SNORD48, SNORD49A, SNORD49B, SNORD4A, SNORD4B, SNORD50A, SNORD50B, SNORD54, SNORD55, SNORD56, SNORD57, SNORD58A, SNORD58B, SNORD58C, SNORD59A, SNORD60, SNORD61, SNORD65, SNORD68, SNORD74, SNORD75,
SNORD76, SNORD77, SNORD81, SNORD82, SNORD83B, SNORD87, SNORD88A, SNORD88B, SNORD93, SNORD95, SNORD96A, SNORD99, SNRK, SNRNP200, SNRNP25, SNRNP27, SNRNP35, SNRNP40, SNRNP48, SNRNP70, SNRPA, SNRPA1, SNRPB, SNRPB2, SNRPC,
SNRPD1, SNRPD2, SNRPD3, SNRPE, SNRPF, SNRPG, SNTA1, SNTB2, SNU13, SNUPN, SNW1, SNX1, SNX10, SNX11, SNX12, SNX13, SNX14, SNX15, SNX16, SNX17, SNX18, SNX19, SNX20, SNX22, SNX24,
SNX25, SNX27, SNX29, SNX3, SNX30, SNX32, SNX33, SNX5, SNX6, SNX8, SNX9, SOAT1, SOCS1, SOCS2, SOCS3, SOCS4, SOCS5, SOCS7, SOD1, SOD2, SOFU1, SON, SORBS1, SORD, SORL1,
SORT1, SOS1, SOS2, SOSTDC1, SOWAHC, SOX12, SOX13, SOX15, SOX18, SOX4, SOX9, SP100, SP110, SP140, SP2, SP3, SP4, SP5, SP6, SP9, SPA17, SPACA5, SPACA9, SPAG11A, SPAG16,
SPAG17, SPAG4, SPAG5, SPAG5-AS1, SPAG7, SPAG8, SPAG9, SPAST, SPATA17, SPATA2, SPATA24, SPATA2L, SPATA32, SPATA33, SPATA4, SPATA6, SPATA7, SPATS2, SPATS2L, SPC25, SPCS1, SPCS2, SPCS3, SPDL1, SPDYC,
SPECC1, SPEF1, SPEF2, SPEN, SPEN-AS1, SPG11, SPG21, SPG7, SPHK1, SPHK2, SPI1, SPIB, SPICE1, SPIDR, SPIN4, SPINDOC, SPINK4, SPINK5, SPINT2, SPIRE1, SPIRE2, SPMIP4, SPMIP8, SPN, SPNS1,
SPNS3, SPOCD1, SPOP, SPOPL, SPOUT1, SPPL2A, SPPL2B, SPPL3, SPR, SPRED1, SPRED2, SPRED3, SPRING1, SPRR1A, SPRTN, SPRY4, SPRYD3, SPRYD4, SPRYD7, SPSB1, SPSB2, SPSB3, SPTA1, SPTAN1, SPTB,
SPTBN4, SPTLC1, SPTLC2, SPTSSA, SPTY2D1, SQLE, SQOR, SQSTM1, SRA1, SRBD1, SRC, SRCAP, SRCIN1, SRD5A1, SRD5A3, SREBF1, SREBF2, SREK1, SREK1IP1, SRF, SRFBP1, SRGAP1, SRGAP3, SRGN, SRI,
SRM, SRP14, SRP19, SRP54, SRP68, SRP72, SRP9, SRPK1, SRPK2, SRPK3, SRPRA, SRR, SRRD, SRRM1, SRRM2, SRRM3, SRRT, SRSF1, SRSF10, SRSF11, SRSF2, SRSF3, SRSF4, SRSF5, SRSF6,
SRSF7, SRSF8, SRSF9, SRXN1, SS18, SS18L1, SS18L2, SSB, SSBP1, SSBP2, SSBP3, SSBP4, SSC4D, SSC5D, SSH1, SSH2, SSH3, SSMEM1, SSNA1, SSR1, SSR2, SSR3, SSR4, SSR4P1, SSRP1,
SSU72, SSX2IP, ST13, ST14, ST20, ST20-AS1, ST20-MTHFS, ST3GAL1, ST3GAL2, ST3GAL3, ST3GAL4, ST3GAL5, ST3GAL6, ST6GAL1, ST6GAL2, ST6GALNAC3, ST6GALNAC4, ST6GALNAC6, ST7, ST7-AS1, ST7-OT4, ST7L, ST8SIA4, ST8SIA5, ST8SIA6,
STAB1, STAB2, STAG1, STAG2, STAG3L2, STAG3L4, STAM, STAM2, STAMBP, STAMBPL1, STAP1, STAR, STARD10, STARD13, STARD3, STARD3NL, STARD4, STARD5, STARD7, STARD9, STAT1, STAT2, STAT3, STAT4, STAT5A,
STAT5B, STAT6, STAU1, STAU2, STC1, STC2, STEAP1, STEAP1B, STEAP2, STEAP3, STEAP4, STEEP1, STIL, STIM1, STIM2, STIMATE, STIMATE-MUSTN1, STING1, STIP1, STK10, STK11, STK11IP, STK16, STK17A, STK17B,
STK24, STK25, STK26, STK3, STK32A, STK35, STK36, STK38, STK38L, STK39, STK4, STK40, STKLD1, STMN1, STMN3, STMP1, STN1, STOM, STOML1, STOML2, STPG1, STRA13, STRADA, STRADB, STRAP,
STRBP, STRIP1, STRIP2, STRN, STRN3, STRN4, STT3A, STT3B, STUB1, STX10, STX11, STX12, STX16, STX16-NPEPL1, STX17, STX18, STX1A, STX2, STX3, STX4, STX5, STX6, STX7, STX8, STXBP1,
STXBP2, STXBP3, STXBP4, STXBP5, STXBP5L, STYX, STYXL1, SUB1, SUCLG1, SUCLG2, SUCNR1, SUCO, SUDS3, SUFU, SUGCT, SUGP1, SUGP2, SUGT1, SUGT1P1, SUGT1P3, SULT2B1, SUMF1, SUMF2, SUMO1, SUMO2,
SUMO3, SUN2, SUPT16H, SUPT20H, SUPT3H, SUPT4H1, SUPT5H, SUPT6H, SUPT7L, SUPV3L1, SURF1, SURF2, SURF4, SURF6, SUSD1, SUSD3, SUSD6, SUV39H1, SUV39H2, SUZ12, SUZ12P1, SVBP, SVIL, SVIP, SVOP,
SWAP70, SWI5, SWSAP1, SWT1, SYAP1, SYCE1L, SYCE2, SYCP2L, SYDE2, SYF2, SYK, SYMPK, SYN1, SYNC, SYNCRIP, SYNDIG1L, SYNE2, SYNE3, SYNGAP1, SYNGR2, SYNGR4, SYNJ1, SYNJ2, SYNJ2BP, SYNJ2BP-COX16,
SYNM, SYNPO, SYNRG, SYP, SYPL1, SYS1, SYS1-DBNDD2, SYT1, SYT12, SYT3, SYT5, SYT7, SYTL1, SYVN1, SZRD1, SZT2, TAB1, TAB2, TAB3, TACC1, TACC3, TACO1, TADA1, TADA2A, TADA2B,
TADA3, TAF1, TAF10, TAF11, TAF12, TAF13, TAF15, TAF1A, TAF1B, TAF1C, TAF1D, TAF2, TAF3, TAF4, TAF4B, TAF5, TAF5L, TAF6, TAF6L, TAF7, TAF7L, TAF8, TAF9, TAF9B, TAFAZZIN,
TAGLN2, TAL1, TALDO1, TAMALIN, TAMM41, TANC2, TANGO2, TANGO6, TANK, TAOK1, TAOK2, TAOK3, TAP1, TAP2, TAPBP, TAPBPL, TAPT1, TARBP1, TARBP2, TARDBP, TARS1, TARS2, TARS3, TAS1R1, TAS2R38,
TASL, TASOR, TASOR2, TASP1, TATDN1, TATDN2, TATDN3, TAX1BP1, TAX1BP3, TBC1D1, TBC1D10A, TBC1D10B, TBC1D10C, TBC1D12, TBC1D13, TBC1D14, TBC1D15, TBC1D16, TBC1D17, TBC1D19, TBC1D2, TBC1D20, TBC1D22A, TBC1D22B, TBC1D23,
TBC1D24, TBC1D25, TBC1D2B, TBC1D31, TBC1D32, TBC1D5, TBC1D7, TBC1D8, TBC1D8B, TBC1D9B, TBCA, TBCB, TBCC, TBCCD1, TBCD, TBCE, TBCEL, TBCK, TBK1, TBKBP1, TBL1X, TBL1XR1, TBL2, TBL3, TBP,
TBPL1, TBX1, TBX18, TBX2, TBX3, TBX6, TBXA2R, TBXAS1, TCAF1, TCAIM, TCEA1, TCEAL8, TCEANC, TCEANC2, TCERG1, TCF12, TCF19, TCF25, TCF3, TCF4, TCF7, TCF7L2, TCHP, TCIM, TCIRG1,
TCN2, TCOF1, TCP1, TCP10L3, TCP11L1, TCP11L2, TCTA, TCTN1, TCTN2, TCTN3, TDG, TDP1, TDP2, TDRD7, TDRD9, TDRP, TEAD1, TEAD2, TEAD3, TEAD4, TEC, TECPR1, TECPR2, TEDC1, TEDC2,
TEF, TEFM, TEKT4P2, TELO2, TEN1, TEN1-CDK3, TENT2, TENT4A, TENT4B, TENT5A, TENT5C, TEP1, TEPSIN, TERC, TERF1, TERF2, TERF2IP, TERT, TES, TESC, TESMIN, TESPA1, TET1, TET2, TET3,
TEX10, TEX14, TEX2, TEX22, TEX261, TEX264, TEX35, TEX36, TEX9, TFAM, TFAP4, TFB1M, TFB2M, TFCP2, TFDP1, TFE3, TFEB, TFG, TFIP11, TFPI2, TFPT, TFR2, TFRC, TGDS, TGFB1,
TGFBI, TGFBR1, TGFBR2, TGFBR3, TGFBRAP1, TGIF1, TGIF2, TGIF2-RAB5IF, TGOLN2, TGS1, THADA, THAP1, THAP10, THAP11, THAP12, THAP2, THAP3, THAP4, THAP5, THAP6, THAP7, THAP7-AS1, THAP8, THAP9, THBD,
THBS3, THCYTX, THEM4, THEM6, THEMIS2, THG1L, THNSL1, THOC1, THOC2, THOC3, THOC5, THOC6, THOP1, THRA, THRAP3, THRB, THSD1, THSD1P1, THSD7B, THTPA, THUMPD1, THUMPD2, THUMPD3, THYN1, TIA1,
TIAL1, TICAM1, TICAM2, TICRR, TIFA, TIFAB, TIGAR, TIGD1, TIGD2, TIGD4, TIGD5, TIGD6, TIGD7, TIGIT, TIMCC, TIMELESS, TIMM10, TIMM10B, TIMM13, TIMM17A, TIMM17B, TIMM21, TIMM22, TIMM29, TIMM44,
TIMM50, TIMM8A, TIMM8B, TIMM9, TIMMDC1, TINF2, TIPARP, TIPARP-AS1, TIPE1, TIPIN, TIPRL, TIRAP, TJAP1, TJP1, TK1, TK2, TKFC, TKT, TLCD1, TLCD2, TLCD3B, TLCD4-RWDD3, TLE3, TLE4, TLE5,
TLE6, TLK1, TLK2, TLN1, TLNRD1, TLR2, TLR3, TLR4, TLR5, TLR6, TLR7, TLR9, TM2D1, TM2D2, TM2D3, TM4SF1, TM4SF19, TM4SF19-DYNLT2B, TM4SF5, TM6SF1, TM7SF2, TM7SF3, TM9SF1, TM9SF2, TM9SF3,
TM9SF4, TMA16, TMA7, TMBIM4, TMBIM6, TMC5, TMC6, TMC7, TMC8, TMCC2, TMCO1, TMCO4, TMCO6, TMED1, TMED10, TMED2, TMED3, TMED4, TMED5, TMED7, TMED7-TICAM2, TMED8, TMED9, TMEM100, TMEM101,
TMEM102, TMEM105, TMEM106A, TMEM106B, TMEM107, TMEM109, TMEM11, TMEM114, TMEM115, TMEM116, TMEM117, TMEM120A, TMEM120B, TMEM121, TMEM121B, TMEM123, TMEM126A, TMEM126B, TMEM127, TMEM128, TMEM129, TMEM131, TMEM131L, TMEM132A, TMEM134,
TMEM135, TMEM138, TMEM140, TMEM141, TMEM143, TMEM144, TMEM145, TMEM147, TMEM14A, TMEM14B, TMEM14C, TMEM150A, TMEM154, TMEM158, TMEM160, TMEM161A, TMEM161B, TMEM163, TMEM164, TMEM165, TMEM167A, TMEM167B, TMEM168, TMEM17, TMEM170A,
TMEM170B, TMEM175, TMEM176A, TMEM176B, TMEM177, TMEM179, TMEM179B, TMEM18, TMEM181, TMEM183A, TMEM183BP, TMEM184A, TMEM184B, TMEM184C, TMEM185B, TMEM186, TMEM187, TMEM190, TMEM191A, TMEM192, TMEM198, TMEM198B, TMEM200B, TMEM201, TMEM203,
TMEM204, TMEM208, TMEM209, TMEM214, TMEM216, TMEM217, TMEM219, TMEM222, TMEM223, TMEM229B, TMEM230, TMEM231, TMEM234, TMEM237, TMEM238, TMEM242, TMEM243, TMEM245, TMEM248, TMEM25, TMEM250, TMEM256, TMEM256-PLSCR3, TMEM258, TMEM259,
TMEM26, TMEM260, TMEM263, TMEM266, TMEM267, TMEM268, TMEM33, TMEM38A, TMEM38B, TMEM39A, TMEM39B, TMEM40, TMEM41A, TMEM41B, TMEM43, TMEM44, TMEM45A, TMEM50A, TMEM50B, TMEM51, TMEM51-AS1, TMEM52, TMEM53, TMEM54, TMEM59,
TMEM59L, TMEM60, TMEM62, TMEM63A, TMEM63B, TMEM64, TMEM65, TMEM68, TMEM69, TMEM70, TMEM71, TMEM72-AS1, TMEM74, TMEM79, TMEM80, TMEM86A, TMEM87A, TMEM87B, TMEM9, TMEM91, TMEM94, TMEM95, TMEM97, TMEM9B, TMF1,
TMLHE, TMOD1, TMOD2, TMOD3, TMPO, TMPPE, TMSB10, TMSB4X, TMT1A, TMT1B, TMTC2, TMTC3, TMTC4, TMUB1, TMUB2, TMX1, TMX2, TMX2-CTNND1, TMX3, TNF, TNFAIP1, TNFAIP2, TNFAIP3, TNFAIP6, TNFAIP8,
TNFRSF10A, TNFRSF10A-DT, TNFRSF10B, TNFRSF10D, TNFRSF12A, TNFRSF13C, TNFRSF14, TNFRSF17, TNFRSF1A, TNFRSF1B, TNFRSF21, TNFRSF8, TNFSF13B, TNFSF14, TNFSF15, TNFSF8, TNFSF9, TNIK, TNIP1, TNIP2, TNIP3, TNKS, TNKS2, TNNC1, TNNI2,
TNNI3, TNPO1, TNPO2, TNPO3, TNRC18, TNRC6A, TNRC6B, TNRC6C, TNS2, TNS3, TNS4, TOB1, TOB2, TOB2P1, TOE1, TOGARAM1, TOLLIP, TOM1, TOM1L1, TOM1L2, TOMM20, TOMM22, TOMM34, TOMM40, TOMM40L,
TOMM5, TOMM6, TOMM7, TOMM70, TONSL, TOP1, TOP1MT, TOP2A, TOP2B, TOP3A, TOP3B, TOPBP1, TOPORS, TOR1A, TOR1AIP1, TOR1AIP2, TOR1B, TOR2A, TOR3A, TOR4A, TOX3, TOX4, TP53, TP53BP2, TP53I11,
TP53I13, TP53I3, TP53INP1, TP53INP2, TP53RK, TP63, TPCN1, TPCN2, TPD52, TPD52L1, TPD52L2, TPD52L3, TPGS1, TPGS2, TPH2, TPI1, TPI1P2, TPK1, TPM1, TPM2, TPM3, TPM4, TPMT, TPP1, TPP2,
TPR, TPRA1, TPRG1L, TPRKB, TPRN, TPST2, TPT1, TPTEP1, TPX2, TRA2A, TRA2B, TRABD, TRADD, TRAF1, TRAF2, TRAF3, TRAF3IP2, TRAF3IP2-AS1, TRAF3IP3, TRAF4, TRAF5, TRAF6, TRAF7, TRAFD1, TRAIP,
TRAK2, TRAM1, TRAM2, TRAP1, TRAPPC1, TRAPPC10, TRAPPC12, TRAPPC13, TRAPPC14, TRAPPC2, TRAPPC2B, TRAPPC2L, TRAPPC3, TRAPPC4, TRAPPC5, TRAPPC6A, TRAPPC6B, TRAPPC8, TRAPPC9, TRDMT1, TREML1, TREML2, TREML4, TRERF1, TREX1,
TRIAP1, TRIB1, TRIB2, TRIB3, TRIM10, TRIM11, TRIM13, TRIM14, TRIM16, TRIM2, TRIM23, TRIM24, TRIM25, TRIM26, TRIM27, TRIM28, TRIM29, TRIM3, TRIM32, TRIM33, TRIM34, TRIM35, TRIM37, TRIM39, TRIM4,
TRIM40, TRIM41, TRIM44, TRIM45, TRIM46, TRIM47, TRIM5, TRIM52, TRIM56, TRIM58, TRIM59, TRIM6, TRIM6-TRIM34, TRIM62, TRIM65, TRIM67, TRIM68, TRIM69, TRIM7, TRIM8, TRIM9, TRIO, TRIP10, TRIP11, TRIP12,
TRIP13, TRIP4, TRIP6, TRIR, TRIT1, TRMO, TRMT1, TRMT10A, TRMT10B, TRMT10C, TRMT11, TRMT112, TRMT13, TRMT1L, TRMT2A, TRMT2B, TRMT44, TRMT5, TRMT6, TRMT61A, TRMT61B, TRMU, TRNAU1AP, TRNP1, TRNT1,
TROAP, TRPC1, TRPC4AP, TRPM4, TRPM5, TRPM7, TRPT1, TRPV2, TRPV3, TRRAP, TRUB1, TRUB2, TSACC, TSC1, TSC2, TSC22D1, TSC22D2, TSC22D3, TSC22D4, TSEN15, TSEN2, TSEN34, TSEN54, TSFM, TSG101,
TSGA10, TSHZ1, TSKU, TSLIG2, TSLIG3A, TSLIG3B, TSLIG3C, TSN, TSNARE1, TSNAX, TSNAX-DISC1, TSNAXIP1, TSPAN12, TSPAN13, TSPAN14, TSPAN17, TSPAN18, TSPAN2, TSPAN3, TSPAN31, TSPAN32, TSPAN4, TSPAN5, TSPOAP1, TSPYL1,
TSPYL2, TSPYL3, TSPYL4, TSPYL6, TSR1, TSR2, TSR3, TSSC4, TSSK6, TST, TSTD2, TTBK2, TTC1, TTC12, TTC13, TTC14, TTC16, TTC17, TTC19, TTC21A, TTC21B, TTC23, TTC23L, TTC27, TTC28-AS1,
TTC3, TTC31, TTC32, TTC33, TTC39A, TTC4, TTC41P, TTC5, TTC7A, TTC8, TTC9B, TTC9C, TTF1, TTF2, TTI1, TTI2, TTK, TTLL1, TTLL11, TTLL12, TTLL13, TTLL3, TTLL4, TTLL5, TTLL6,
TTLL7, TTPAL, TUBA1A, TUBA1B, TUBA1C, TUBA3E, TUBA4A, TUBA4B, TUBB, TUBB1, TUBB2A, TUBB2B, TUBB3, TUBB4B, TUBB6, TUBD1, TUBE1, TUBG1, TUBG2, TUBGCP2, TUBGCP3, TUBGCP4, TUBGCP5, TUBGCP6, TUFM,
TUFT1, TUG1, TULP2, TULP3, TULP4, TUSC2, TUSC3, TUT1, TVP23A, TVP23B, TVP23C, TVP23C-CDRT4, TWF1, TWF2, TWNK, TWSG1, TXK, TXLNA, TXLNB, TXLNG, TXLNGY, TXN, TXN2, TXNDC11, TXNDC12,
TXNDC15, TXNDC16, TXNDC17, TXNDC5, TXNDC9, TXNIP, TXNL1, TXNL4A, TXNL4B, TYW2, UQCC4, UQCC5, UQCC6, USF3, UTP25, UTP4, VCF1, VCF2, VIRMA, VMA12, VMA22, VPS26C, VPS35L, VPS50, VSIR,
WASHC2A, WASHC2C, WASHC3, WASHC4, WASHC5, WDCP, WHR1, WHRN, XTBD1, YJU2, YJU2B, ZBED11, ZBED8L, ZFTA, ZFTRAF1, ZNF22-AS1, ZNF875, ZNG1A, ZNRD2

Set: ETS1
v-ets avian erythroblastosis virus E26 oncogene homolog 1. This gene encodes a member of the ETS family of transcription factors, which are defined by the presence of a conserved ETS DNA-binding domain that recognizes the core consensus DNA sequence GGAA/T in target genes. These proteins function either as transcriptional activators or repressors of numerous genes, and are involved in stem cell development, cell senescence and death, and tumorigenesis. Alternatively spliced transcript variants encoding different isoforms have been described for this gene.[provided by RefSeq, Jul 2011] (NCBI Entrez Gene Database, 2113)
Link: http://www.ncbi.nlm.nih.gov/gene/2113
